Gene list: carbohydrate derivative transport
Species: Homo sapiens
Database: Harmonizome dataset GO Biological Process Annotations 2025
Description: The directed movement of a carbohydrate derivative into, out of or within a cell, or between cells, by means of some agent such as a transporter or pore. (Gene Ontology, GO_1901264)
Link: http://amigo.geneontology.org/amigo/term/GO:1901264
Set type: biological process
Association: gene-biological process associations from curated gene annotations
Measurement: association by literature curation

Genes (18):
- ABCG1 (ATP binding cassette subfamily G member 1)
- CLN3 (CLN3 lysosomal/endosomal transmembrane protein, battenin)
- CPTP (ceramide-1-phosphate transfer protein)
- LBP (lipopolysaccharide binding protein)
- MFSD2A (MFSD2 lysolipid transporter A, lysophospholipid)
- NPC2 (NPC intracellular cholesterol transporter 2)
- PLA2G10 (phospholipase A2 group X)
- PLTP (phospholipid transfer protein)
- SCARB1 (scavenger receptor class B member 1)
- SLC15A2 (solute carrier family 15 member 2)
- SLC15A3 (solute carrier family 15 member 3)
- SLC15A4 (solute carrier family 15 member 4)
- SLC25A19 (solute carrier family 25 member 19)
- SLC29A1 (solute carrier family 29 member 1 (Augustine blood group))
- SLC29A2 (solute carrier family 29 member 2)
- SLC29A3 (solute carrier family 29 member 3)
- SPNS1 (SPNS lysolipid transporter 1, lysophospholipid)
- VLDLR (very low density lipoprotein receptor)
